Transcription factor: ZNF778 (zinc finger protein 778)
Species: Homo sapiens
Database: ChEA3 tissue library, innate immunity
Content: genes co-expressed with the factor in samples of this tissue

Co-expressed genes (300):
ZNF470, GABRG3, TUNAR, PRKD1, ATP8A2, CNKSR2, FAM169A, LARGE1, ZNF678, MPPED2, APPBP2, RPGRIP1L, XKR4, DISP2, CACNA1G, HUNK, GNG4, SYNE2, GPRASP3, SYT16, SCAI, GJC1, PCNX4, POPDC1, DENND5B,
ZNF385D, VAPB, ZNF286A, WDR27, SUN1, SVOP, ARPP21, PPM1E, HSPA4L, DAAM1, UBA5, CEP97, ZBTB37, CASC3, KIF27, MAP3K9, TTLL7, AS3MT, AFF3, NKAPD1, ZNF260, PCDHA4, MYO16, NCOA6, RGS17,
CSNK2A1, CACNA1B, ZNF292, ADAM22, SHANK2, PANK1, ERC2, WDR17, PYGO1, MATR3, FRRS1L, AMER2, SCUBE2, CFAP263, DDX6, IFT81, MAGI2, SULT1C4, CHRM3, AP3B2, ABCA8, PLCE1, ZKSCAN1, CNTNAP3B, GABRB3,
MACROD2, FUT9, ZFP14, ZNF529, PSIP1, CBX5, CELF5, ARHGEF12, SLC35E2A, ZNF549, E2F5, ROBO2, MYT1L, PDS5B, PCDH15, MTX3, GPC2, GLI3, NEGR1, NFIB, RIMS1, FOXP2, THSD7A, GABRA2, SCN3A,
FER, PTPN11, AFAP1, CDH8, CELSR3, CDH20, SACS, NXPE3, RFTN2, VSNL1, TTPAL, PM20D2, SCRN3, C3orf70, CHGB, GRIN2B, SLC29A4, TANC1, ARHGEF9, LSAMP, PLCXD3, ADGRA3, SYT5, MSI2, NPEPPS,
NUCKS1, KCNN3, GLRA2, LIPG, ARMCX4, MCF2L, CLVS2, PCLO, ST8SIA1, ZNF532, ZFHX4, CNTN4, ATCAY, WNK3, LMX1B, PCYT1B, CADPS, CENPV, PLEKHG1, KATNAL1, ZNF605, MAST1, KCND2, SLC4A8, RAPGEF4,
RBMS3, NKAIN2, HNRNPU, HECW2, CHD7, ZNF608, ARL10, UBE2O, GARNL3, ST6GAL2, GNAL, USP54, IPO9, TENM1, HECW1, NEDD4L, RUNDC3A, CNTN1, NBEA, KLHL1, PPIL6, COL19A1, CSMD2, DCC, DYNC1LI2,
LRRC49, CSRNP3, EML5, PTPRG, DMD, SLC7A14, KLHL7, ADCY1, DNAJC18, MAP2, CSMD1, TLCD5, HDAC2, ABI2, TMEM231, SYTL2, UNC5D, TMEFF2, ZFP30, CXADR, ZEB1, ZNF326, DDHD2, MAGI3, GPR173,
TMEM170A, B4GALNT1, TSPAN6, RP3-403A15.5, DCX, KCNQ3, MTCL3, FAT3, AFDN, SRCIN1, CSNK1E, KIAA1549, NOVA1, FAXC, SLC12A2, SSBP2, SCN3B, DPP10, CANX, ATRNL1, ATRX, NUDT21, SCN2A, PCDH17, PRKCE,
RUFY3, ELAVL2, EIF4ENIF1, CLASP1, B3GALT1, AASS, C14orf132, RBFOX2, TENM4, PRKCI, KLF12, PIK3R3, CECR2, HID1, PPP2R2B, FSTL5, PPP1R9A, KLHL23, GRIA4, CNTN2, ASXL3, ARK2C, PAK3, MARCHF6, NF1,
PNMA2, FILIP1, ROBO1, CACNG8, EPB41L5, SOX4, EPHA5, HLTF, SOX11, KALRN, SPIN1, PEG3, FSD1, ERBB4, PCMTD2, IFT57, FZD3, NSD2, KIF1B, DPF1, NSD3, PCDH10, KIF5C, PLPPR4, PCDHA11,
MMP16, ZNHIT6, BICD1, HNRNPA2B1, LRP1B, ILDR2, ASAP3, MARK1, PNN, SUPT16H, PAAF1, FLRT3, SLITRK5, UNC13A, SMC3, KIF3A, GAN, LRRC4C, MAP1B, UBFD1, NOVA2, PARD3B, ZNF445, CHML, SPATA6
